Organism: Homo sapiens
Source: Enrichr library Rummagene signatures
Set type: gene sets mined from supplementary tables of open-access papers
Resource: https://rummagene.com/

Labelled down (33):
- ATF3 (activating transcription factor 3)
- BIRC3 (baculoviral IAP repeat containing 3)
- BMF (Bcl2 modifying factor)
- BTG2 (BTG anti-proliferation factor 2)
- CASP6 (caspase 6)
- CASP9 (caspase 9)
- CD2 (CD2 molecule)
- CDC25B (cell division cycle 25B)
- CDKN1A (cyclin dependent kinase inhibitor 1A)
- CDKN1B (cyclin dependent kinase inhibitor 1B)
- CLU (clusterin)
- DPYD (dihydropyrimidine dehydrogenase)
- EGR3 (early growth response 3)
- ERBB3 (erb-b2 receptor tyrosine kinase 3)
- FDXR (ferredoxin reductase)
- GADD45A (growth arrest and DNA damage inducible alpha)
- GSN (gelsolin)
- HMGB2 (high mobility group box 2)
- HMOX1 (heme oxygenase 1)
- IER3 (immediate early response 3)
- IL1B (interleukin 1 beta)
- NEFH (neurofilament heavy chain)
- PEA15 (proliferation and apoptosis adaptor protein 15)
- PLAT (plasminogen activator, tissue type)
- PRF1 (perforin 1)
- SAT1 (spermidine/spermine N1-acetyltransferase 1)
- SLC20A1 (solute carrier family 20 member 1)
- SOD2 (superoxide dismutase 2)
- SQSTM1 (sequestosome 1)
- TGFB2 (transforming growth factor beta 2)
- TNFRSF12A (TNF receptor superfamily member 12A)
- TOP2A (DNA topoisomerase II alpha)
- WEE1 (WEE1 G2 checkpoint kinase)

Gene set: PMC5364060-NIHMS808256-supplement-supp table1.xlsx-EG1 Pathways Down - Genes-Apoptosis
Study: PMC5364060
